# HS863T

Organism: Homo sapiens
Source: Harmonizome dataset CCLE Cell Line Gene CNV Profiles
Set type: cell line
Association: gene-cell line associations by copy number variation of gene across cell lines
Measurement: copy number variation by microarray

disease: Ewings sarcoma (Cell Line Ontology, CLO_0004166)

High copy number (16):
- AK9 (adenylate kinase 9)
- GLCE (glucuronic acid epimerase)
- FARS2 (phenylalanyl-tRNA synthetase 2, mitochondrial)
- GOLGA8T (golgin A8 family member T)
- TMTC2 (transmembrane O-mannosyltransferase targeting cadherins 2)
- THSD7B (thrombospondin type 1 domain containing 7B)
- PLPP2 (phospholipid phosphatase 2)
- MIER2 (MIER family member 2)
- ORM1 (orosomucoid 1)
- POTED (POTE ankyrin domain family member D)
- MIR4273 (microRNA 4273)
- LINC00226 (long independently transcribed non-coding RNA 226)
- RBFOX1 (RNA binding fox-1 homolog 1)
- OR4F17 (olfactory receptor family 4 subfamily F member 17)
- BAGE (B melanoma antigen)
- ZNF717 (zinc finger protein 717)

Low copy number (57):
TSPY3, TSPY4, CPLANE1, DAP, AMIGO1, MIR4655, KIF6, TLN2, TRIM9, TTTY11, NUDT14, JAG2, HRH2, RBMY3AP, RPTOR, ST18, RBMY1A3P, NOX5, MBOAT1, MAD1L1, MPP1, EXT1, HS1BP3, TTTY19, TTTY18,
CASR, HLA-H, SLC44A5, ABCC4, FGF12, NLGN1, ATP1A4, SRGAP3, PSG9, FBXO40, FAM153A, WDR47, PRKY, AMELY, NLGN4Y, NLGN4Y-AS1, TBL1Y, USP9Y, TMSB4Y, CBY3, KCTD8, GYG2P1, TTTY16, PSG4, PPP2R2C,
CNTN3, TTTY15, TTTY12, LOC284344, LEPROT, LEPR, CDC73
